Set: MP:0000484 abnormal pulmonary artery morphology
Species: Mus musculus
Database: Enrichr library MGI Mammalian Phenotype 2017
Set type: genes associated with a phenotype

Genes (22):
Cdo1 Eln THUMPD3-AS1 Bmpr2 Nrp1 Vip Jmjd6 Rere Nprl3 Lama5 Pdgfrb Slc6a4 Ddah1 Lox Amn Vegfb Ephb4 Shh Hey2 Foxm1 Hif3a Adora2a
